# torsion dystonia 2

Organism: Saccharomyces cerevisiae S288C
Source: Alliance of Genome Resources disease annotations
Evidence codes: IEA electronic annotation

A dystonia that initially involves the distal limbs and later involves the neck, orofacial, and craniocervical regions, and has material basis in autosomal recessive inheritance of homozygous or compound heterozygous mutation in the hippocalcin (HPCA) gene on chromosome 1p35.

Associated genes (1):
- FRQ1 (frequenin): implicated via orthology, IEA based on HPCA (Hsa)

Identifier: DOID:0090038
Synonyms: dystonia musculorum deformans 2; dystonia musculorum deformans type 2; DYT2; HPCA-RELATED CONDITION; torsion dystonia 2, autosomal recessive; torsion dystonia 2, autosomal recessive type
Parent terms: is a autosomal recessive disease; is a Dystonia Musculorum Deformans
